dpy-30 (Dosage compensation protein dpy-30)
Caenorhabditis elegans, TransmiR v3, ChIP-seq

Level 1: binding at a predicted promoter (15):
- cel-mir-1819
- cel-mir-2212
- cel-mir-2221
- cel-mir-230
- cel-mir-239a
- cel-mir-249
- cel-mir-354
- cel-mir-356a
- cel-mir-51
- cel-mir-52
- cel-mir-5549
- cel-mir-60
- cel-mir-73
- cel-mir-74
- cel-mir-82

Level 2: binding at a promoter supported by high-throughput data (5):
- cel-mir-2215
- cel-mir-229
- cel-mir-64
- cel-mir-65
- cel-mir-66
